Gene list: PMC10035130-12885 2023 10749 MOESM5 ESM.xls-genemania-genes-Table S3 Gene MANIA Analysis Of Genes Interacting With ZBTB4 ZBTB4
Species: Homo sapiens
Database: Enrichr library Rummagene transcription factors
Study: PMC10035130
Set type: gene sets mined from supplementary tables of open-access papers
Resource: https://rummagene.com/

Genes (21):
HIPK2 RABGAP1 ZBTB38 ZBTB11 ZBTB20 CBFA2T3 ZNF420 ZBTB4 SIN3B HIC1 RSF1 SIN3A ZNF652 ARB2A ZBTB17 DDX17 ZBTB7A ZNF148 PRDM5 OSBPL5 MPHOSPH8
